Organism: Schizosaccharomyces pombe
Source: Gene Ontology annotations
Aspect: biological process
Evidence codes: IMP mutant phenotype

Genes annotated directly (3):
- cds1: involved in, IMP PMID:10521402; IMP PMID:25492408
- rad1 (checkpoint clamp complex protein Rad1): involved in, IMP PMID:10521402
- rad3 (ATR checkpoint kinase Rad3): involved in, IMP PMID:10521402

GO term: meiotic G2/MI DNA replication checkpoint signaling
A signal transduction process that controls the G2/M1 transition of the meiotic cell cycle and prevents the initiation of nuclear division until DNA replication is complete.
Identifier: GO:0033315
Synonyms: meiotic cell cycle DNA replication checkpoint; meiotic G2/MI DNA replication checkpoint; signal transduction involved in meiotic DNA replication checkpoint
Parent terms: is a DNA replication checkpoint signaling; is a meiotic DNA integrity checkpoint signaling; is a negative regulation of G2/MI transition of meiotic cell cycle
